GOMF_ACID_PHOSPHATASE_ACTIVITY
Mus musculus, MSigDB 2026.2.Mm, GO molecular function

acid phosphatase activity

Exact source: GO:0003993

Members (7):
Acp3, Acp2, Acp1, Acp4, Mdp1, Acp5, Acp7
